Organism: Homo sapiens
Source: Enrichr library ARCHS4 Kinases Coexp
Set type: genes whose expression correlates most with the named gene across public RNA-seq samples
Resource: http://amp.pharm.mssm.edu/archs4

Genes (299):
BAX, UBE2M, STIP1, POLG, MAFK, MYBL2, INO80E, POM121, TKT, G6PD, LMNB2, MYH9, SMPD4, AP1B1, KPNB1, LAMP1, MYO1C, PCNX3, NOP9, TMED9, SBF1, DVL1, HNRNPL, DAZAP1, UBA1,
CAPN15, NCLN, RPL8, ELK1, PYCR1, NOC2L, SCYL1, MAZ, WDR5, CERS2, SEC61A1, WIZ, RAB35, PSMD3, RAB5C, RPS6KA4, USP19, PRELID1, CAD, AP1S1, KLF16, HDLBP, MOGS, SEC16A, CDC42EP1,
CORO1B, IRF2BP1, PRKCSH, BAG6, FBXW5, UPF1, AHCY, SHMT2, ITPR3, PVR, BSG, TSPAN17, KDM5C, ADCY3, TMEM250, EIF3C, E2F1, RAB1B, SLC39A7, AP3D1, EEF2, ZMYND19, MEN1, RECQL4, LASP1,
KIAA2013, ZC3H7B, LMNA, DYNC2I2, UBE3C, NSUN2, ESRRA, B4GALT2, GIPC1, CDK16, STRN4, RABL6, CCAR2, IMPDH1, NUP188, KIFC1, TRAF7, DHX38, TAOK2, ERF, HCFC1, NOL6, GNB2, WDR1, AKT1,
HNRNPAB, FLNA, PLOD3, TBC1D9B, SCAF1, IPO4, PABPC4, SLC52A2, INCENP, CARM1, SDF4, DNM2, KHSRP, MTA2, ATAD3A, ARHGDIA, GRINA, STUB1, RPS2P5, ZNF768, PES1, ZNF865, RPS2, SLC25A10, RBM42,
ACTN4, SYDE1, ZNF512B, SAPCD2, AKT1S1, PRRC2A, PKN1, SLC1A5, DCAF15, TUFM, BLTP2, FLII, APH1A, ZDHHC5, TRIP6, HMGXB3, UBE2Z, CHTF8, INF2, RCC1, GALNT2, NME2, SUPT6H, MICALL1, YBX1,
ANKRD52, SURF4, EEF1D, ZNF777, PKM, SPINDOC, ABCD1, SF3B2, CAPNS1, TMEM259, ZNF787, CAPN1, CRTAP, POLD1, SYMPK, NPLOC4, THOP1, MRPL12, VARS1, FBXL19, DDX54, PTPA, CHERP, OGFR, EDC4,
TTLL12, PTGES2, PLEC, GJD3, NELFB, UBTF, TFDP1, UBE2S, SETD1A, PPP1R14B, H2AX, EIF3B, ZNF598, SLC4A2, TRAP1, LONP1, GCN1, TEX261, INTS1, BOP1, ANAPC2, MYBBP1A, SLC7A1, SEPTIN9, REPIN1,
MAPKAPK2, SSRP1, ADRM1, MCM2, EPHA2, SZRD1, SMARCD2, ARFGAP1, GATAD2A, RANGAP1, NCOR2, EIF4H, TRMT61A, CALR, POLRMT, HIRA, DIAPH1, EIF4G1, SMG5, EIF3G, DHX37, LRFN4, CDC37, ALYREF, SENP3,
TPD52L2, P4HB, ATXN7L3, REXO1, ENTR1, PIEZO1, DLST, SRRT, PRPF19, EIF5A, NDOR1, RNF40, USP5, CENPB, CLPTM1L, CLPTM1, FASTK, DUS1L, INPPL1, MTA1, RNPEP, HSF1, MAP2K2, PLCB3, RAVER1,
NOP14, CLCN7, SART1, RPTOR, HDGF, SND1, MBD3, PPIF, PKN3, YKT6, RAD23B, PPP6R1, PRPF8, SUPT5H, XAB2, ATXN2L, SLC2A4RG, CIZ1, PTBP1, PHF19, GTF3C1, ISY1-RAB43, MGAT4B, ZNF282, TRIM28,
NCAPD2, HNRNPUL2-BSCL2, GANAB, CPSF1, NIBAN2, EMD, USF2, TOMM40, SLC27A4, SCRIB, ADAM15, RPUSD1, NACC1, NOMO1, CHMP4B, AXIN1, FOXM1, TNFRSF12A, SACK1H, HNRNPUL1, FGFRL1, SRM, CLUH, LRRC59

Gene set: IRAK1 human kinase ARCHS4 coexpression
